Organism: Xenopus laevis
Source: Gene Ontology annotations
Aspect: biological process
Evidence codes: ISS sequence or structural similarity

Genes annotated directly (2):
- epb41.L (erythrocyte membrane protein band 4.1 L homeolog): acts upstream of or within, ISS
- gnai1.S (guanine nucleotide binding protein (G protein), alpha inhibiting activity polypeptide 1 S homeolog): acts upstream of or within, ISS

GO term: positive regulation of protein localization to cell cortex
Any process that activates or increases the frequency, rate or extent of protein localization to cell cortex.
Identifier: GO:1904778
Synonyms: positive regulation of protein localisation to cell cortex; up regulation of protein localisation to cell cortex; up regulation of protein localization to cell cortex; up-regulation of protein localisation to cell cortex; up-regulation of protein localization to cell cortex; upregulation of protein localisation to cell cortex
Parent terms: is a positive regulation of protein localization to cell periphery; is a regulation of protein localization to cell cortex
Regulates: positively regulates protein localization to cell cortex
